compound eye development
Drosophila melanogaster, Gene Ontology annotations

The process whose specific outcome is the progression of the compound eye over time, from its formation to the mature structure. The compound eye is an organ of sight that contains multiple repeating units, often arranged hexagonally. Each unit has its own lens and photoreceptor cell(s) and can generate either a single pixelated image or multiple images, per eye.

Identifier: GO:0048749
Synonyms: insect-type retina development
Parent terms: is a eye development
Child terms with annotated genes: compound eye morphogenesis (289); compound eye corneal lens development (3)
Aspect: biological process
Evidence codes: IDA direct assay; IEA electronic annotation; IEP expression pattern; IGI genetic interaction; IMP mutant phenotype; NAS non-traceable author statement; TAS traceable author statement

Genes annotated directly (102):
- a (arc): involved in, IMP PMID:10790336
- Abl (Abl tyrosine kinase): involved in, IGI with eya PMID:19217428
- Amun (amun): involved in, IGI with Delta PMID:19448274
- ATP6AP2 (ATPase H+ transporting accessory protein 2): involved in, IMP PMID:26376863
- Atx2 (Ataxin-2): involved in, IMP PMID:12524342
- Awh (Arrowhead): involved in, IMP PMID:20040493
- bchs (blue cheese): involved in, IMP PMID:17079274
- boi (brother of ihog): involved in, IGI with ihog PMID:21044292
- Bro (Brother): involved in, TAS PMID:11798069
- capt (capulet): involved in, IMP PMID:10847682
- caz (cabeza): involved in, IMP PMID:22443542; IMP PMID:24928275; IMP PMID:30092221
- Chi (Chip): involved in, IMP PMID:20040493
- cindr (CIN85 and CD2AP related): involved in, IMP PMID:19753121
- CkIIalpha (casein kinase IIalpha): involved in, IMP PMID:15003630; IMP PMID:16930955
- cno (canoe): involved in, IGI with mbt PMID:17097274
- dac (dachshund): involved in, IMP PMID:15930118
- dally (division abnormally delayed): involved in, IMP PMID:17055473
- dan (distal antenna): involved in, IMP PMID:17493605; IEA
- danr (distal antenna-related): involved in, IMP PMID:17493605; IEA
- dany (distal antenna-young): involved in, IEA
- dlp (dally-like): involved in, IMP PMID:15469840; IMP PMID:15886101
- Doa (Darkener of apricot): involved in, IMP PMID:7926721
- Dref (DNA replication-related element factor): involved in, IMP PMID:11585906
- Dronc (Death regulator Nedd2-like caspase): involved in, IMP PMID:15572131
- E(spl)m8-HLH (Enhancer of split m8, helix-loop-helix): involved in, IMP PMID:16930955
- Egfr (Epidermal growth factor receptor): involved in, IMP PMID:11301250; IMP PMID:14507785; IMP PMID:1634999
- ena (enabled): involved in, IGI with cindr PMID:19753121
- ey (eyeless): involved in, TAS PMID:11875444; IMP PMID:19666017
- eya (eyes absent): involved in, IMP PMID:14628052; IMP PMID:19217428; IMP PMID:26980695
- eyg (eyegone): involved in, IMP PMID:18639538
- fl(2)d (female lethal d): involved in, IMP PMID:24690230
- fng (fringe): involved in, IDA PMID:9834035
- fra (frazzled): involved in, IGI with NetA, NetB PMID:27743477; IMP PMID:27743477
- Gp150 (Gp150): involved in, IMP PMID:11867535
- Hipk (Homeodomain interacting protein kinase): involved in, IMP PMID:19013449
- holn1 (hole-in-one): involved in, IMP PMID:22140578
- hop (hopscotch): involved in, IMP PMID:10479459; IMP PMID:11746233
- hth (homothorax): involved in, IMP PMID:10940621; IMP PMID:20040493; IGI with L PMID:21920354
- ihog (interference hedgehog): involved in, IGI with boi PMID:21044292
- jumu (jumeau): involved in, IMP PMID:10940625
- kay (kayak): involved in, IMP PMID:16930585
- Kr (Kruppel): involved in, IMP PMID:1634999; IMP PMID:16780828
- Krn (Keren): involved in, IMP PMID:14507785; IGI with S PMID:17512517
- kto (kohtalo): involved in, IMP PMID:17290221
- l(2)gd1 (lethal (2) giant discs 1): involved in, IMP PMID:12648493
- Lim1 (LIM homeobox 1): involved in, IMP PMID:20040493
- LIMK1 (LIM domain kinase 1): involved in, IGI with mbt PMID:17097274
- lin-52 (lin-52): involved in, IMP PMID:22688510
- lz (lozenge): involved in, IMP PMID:20003234; IMP PMID:27425596
- mbt (mushroom bodies tiny): involved in, IMP PMID:17097274
- mir-137 (mir-137 stem loop): involved in, IMP PMID:40554764
- msk (moleskin): involved in, IGI with sens PMID:17110483; IMP PMID:17110483
- N (Notch): involved in, IMP PMID:19415625
- Nckx30C (Nckx30C): involved in, IEP PMID:12502573
- nej (nejire): involved in, IMP PMID:20065067
- NetA (Netrin-A): involved in, IGI with fra, NetB PMID:27743477; IMP PMID:27743477; IEA
- NetB (Netrin-B): involved in, IGI with fra, NetA PMID:27743477; IMP PMID:27743477; IEA
- neur (neuralized): involved in, IMP PMID:11344304
- Nf-YB (Nuclear factor Y-box B): involved in, IMP PMID:23470843
- nito (spenito): involved in, IMP PMID:18174108
- nmo (nemo): involved in, IMP PMID:8033204
- Optix (optix): involved in, NAS PMID:10381573; IMP PMID:17137572; IEP PMID:9724757
- PDZ-GEF (PDZ domain-containing guanine nucleotide exchange factor): involved in, IMP PMID:16818452
- peb (pebbled): involved in, IMP PMID:11959832
- pie (pineapple eye): involved in, IMP PMID:1634999
- Pink1 (PTEN-induced putative kinase 1): involved in, IMP PMID:16938835
- puc (puckered): involved in, IMP PMID:16079158
- Rab11 (Rab11): involved in, IGI with bchs PMID:17079274
- Ras85D (Ras oncogene at 85D): involved in, IMP PMID:11290305; IMP PMID:20937772
- RASSF8 (Ras association domain family member 8): involved in, IMP PMID:19931458
- RhoGAP5A (Rho GTPase activating protein at 5A): involved in, IMP PMID:17438281
- rn (rotund): involved in, IMP PMID:11874922; IMP PMID:18653560
- rst (roughest): involved in, IMP PMID:12782271
- sca (scabrous): involved in, IMP; IMP PMID:1634999; IGI with hh PMID:8252628; IMP PMID:8252628
- Scm (Sex comb on midleg): involved in, IMP PMID:25772304
- scrib (scribble): involved in, IMP PMID:15611336
- Ser (Serrate): involved in, IMP PMID:17090721
- shtd (shattered): involved in, IMP PMID:17689521
- skd (skuld): involved in, IMP PMID:17290221
- Skp2 (S-phase kinase-associated protein 2): involved in, IMP PMID:23552694
- sna (snail): involved in, IMP PMID:16780828
- so (sine oculis): involved in, IMP PMID:17137572
- Sobp (Sine oculis-binding protein): involved in, IMP PMID:15937930
- spen (split ends): involved in, IMP PMID:17588724; IMP PMID:18174108
- Src42A (Src oncogene at 42A): involved in, IMP PMID:8682295
- Srrm1 (Serine-arginine repetitive matrix 1): involved in, IMP PMID:24907259
- ssh (slingshot): involved in, IGI with mbt PMID:17097274
- Su(var)2-10 (Suppressor of variegation 2-10): involved in, IMP PMID:11504941; TAS PMID:11746233
- Tak1 (TGF-beta activated kinase 1): involved in, IMP PMID:10757786
- tio (tiptop): involved in, IMP PMID:19347955
- toe (twin of eyg): involved in, IMP PMID:18275947
- toy (twin of eyeless): involved in, TAS PMID:11875444
- Trim9 (Tripartite motif containing 9): involved in, IGI with fra PMID:27743477; IMP PMID:27743477
- trr (trithorax-related): involved in, IMP PMID:14603321
- tsh (teashirt): involved in, IMP PMID:16221726
- tsr (twinstar): involved in, IGI with mbt PMID:17097274
- unk (unkempt): involved in, IMP PMID:1339381
- ush (u-shaped): involved in, IMP PMID:11404479
- Vha100-1 (Vacuolar H[+] ATPase 100kD subunit 1): involved in, IMP PMID:26376863
- X11L (X11L): involved in, IMP PMID:16380111
- zen (zerknullt): involved in, IMP PMID:16780828
- Ziz (Zizimin): involved in, IMP PMID:28701658

Further genes annotated to more specific terms (253):
14-3-3epsilon, 14-3-3zeta, Actbeta, Alk, alphaSnap, amon, Amph, aop, aos, aPKC, ara, Arf1, Arf6, ArfGAP3, arm, Arpc1, arr, Asap, ast, ato, aux, ave, B-H1, B-H2, bdg,
bdl, bi, Blimp-1, bnl, boss, br, btl, bun, CadN, CadN2, Cam, caup, Cbl, Cdc16, Cdc42, CG12605, Chc, chn, chp, ci, Cka, cnk, crb, Crys, CSN4,
CSN5, CSN8, csw, ct, CycE, Cyfip, Dab, dachs, Dark, daw, DCTN1-p150, Delta, dgo, didum, dome, dos, dpn, dpp, Drice, drk, ds, dsh, Dsor1, dysc, E(spl)mdelta-HLH,
ec, ecd, EcR, Efa6, eff, Egm, elB, emc, EMC3, ex, eys, faf, fj, foxo, frc, fred, Frl, fry, ft, Fur2, fw, fz, fzr, GAA1, gbb,
gl, grh, hbs, hh, hpo, Hr3, Hrb87F, Hrb98DE, hyx, Ire1, jeb, Jra, kibra, kirre, klar, klg, klu, ksr, l(2)gl, Lam, Lar, Liprin-alpha, Lis-1, lola, M6,
Mad, mask, mbl, Med, melt, Mer, mir-263b, mir-7, mir-bft, mirr, Mitf, Mob2, Moe, msi, Mtl, mts, myo, Nek2, Nepl15, Nf-YA, ninaE, ninaG, noc, Nrk, Ns2,
oc, p120ctn, p47, Past1, Pcyt1, pelo, Pez, phyl, PIG-C, PIG-S, PIG-V, pk, pnt, Pph13, PQBP1, Prim2, prom, pros, Pten, put, pyd, Rab6, Rac1, RacGAP84C, Raf,
Rala, Rap1, rau, rdx, rg, rho, Rho1, RhoGAP100F, Rich, rin, Rip11, rl, rno, ro, Rok, ru, rumi, S, salm, sano, sav, SCAR, scrt, sd, sdk,
Sec6, sens, seq, sev, Shc, shg, shi, sina, siz, Slik, smo, Smox, Smyd4-1, Smyd4-2, Smyd4-3, Smyd4-4, snama, sns, Sos, SP2353, Spf45, spg, spi, ss, stan,
Strica, sty, Su(dx), sv, svp, Syn2, Synd, Tao, tau, Ten-m, tkv, tld, trol, ttk, tutl, upd1, Usp47, Usp5, Vang, Vav, vg, vimar, vn, Vps4, wg,
wls, wts, yki
